regulation of oligodendrocyte differentiation
Rattus norvegicus, Gene Ontology annotations

Any process that modulates the frequency, rate or extent of oligodendrocyte differentiation.

Identifier: GO:0048713
Parent terms: is a regulation of glial cell differentiation
Regulates: regulates oligodendrocyte differentiation
Child terms with annotated genes: positive regulation of oligodendrocyte differentiation (33); negative regulation of oligodendrocyte differentiation (16)
Aspect: biological process
Evidence codes: IDA direct assay; IEA electronic annotation; ISO sequence orthology; ISS sequence or structural similarity

Genes annotated directly (8):
- Wdr1 (WD repeat domain 1): acts upstream of or within, IDA PMID:20631256
- Dicer1 (dicer 1 ribonuclease III): acts upstream of or within, ISO
- Slc45a3 (solute carrier family 45, member 3): involved in, IEA; ISO
- Tcf7l2 (transcription factor 7 like 2): acts upstream of or within, ISO
- Sox1 (SRY-box transcription factor 1): involved in, ISO
- Opalin (oligodendrocytic myelin paranodal and inner loop protein): involved in, ISO
- Tnfrsf21 (TNF receptor superfamily member 21): involved in, ISS; IEA; ISO
- Dusp15 (dual specificity phosphatase 15): involved in, IEA; ISO

Further genes annotated to more specific terms (49):
- Gsx2 (GS homeobox 2)
- Hes1 (hes family bHLH transcription factor 1)
- Tlr2 (toll-like receptor 2)
- Zfp365 (zinc finger protein 365)
- Ctnnb1 (catenin beta 1)
- Hdac1l (histone deacetylase 1-like)
- Zfp488 (zinc finger protein 488)
- Ptprz1 (protein tyrosine phosphatase, receptor type Z1)
- Tnfrsf1b (TNF receptor superfamily member 1B)
- Il34 (interleukin 34)
- Nf1 (neurofibromin 1)
- Drd3 (dopamine receptor D3)
- Cxcr4 (C-X-C motif chemokine receptor 4)
- Notch1 (notch receptor 1)
- Myrf (myelin regulatory factor)
- Enpp2 (ectonucleotide pyrophosphatase/phosphodiesterase 2)
- Ptpra (protein tyrosine phosphatase, receptor type, A)
- Mir219-2 (microRNA 219-2)
- Dlx1 (distal-less homeobox 1)
- Hdac1 (histone deacetylase 1)
- Rheb (Ras homolog, mTORC1 binding)
- Clcn2 (chloride voltage-gated channel 2)
- Tp73 (tumor protein p73)
- Pparg (peroxisome proliferator-activated receptor gamma)
- Mdk (midkine)
- Ptn (pleiotrophin)
- Prmt5 (protein arginine methyltransferase 5)
- Dusp10 (dual specificity phosphatase 10)
- Olig2 (oligodendrocyte transcription factor 2)
- Dlx2 (distal-less homeobox 2)
- Il33 (interleukin 33)
- Mir219a1 (microRNA 219a-1)
- Id4 (inhibitor of DNA binding 4)
- Hdac2 (histone deacetylase 2)
- Daam2 (dishevelled associated activator of morphogenesis 2)
- Sirt2 (sirtuin 2)
- Bmp4 (bone morphogenetic protein 4)
- Mtor (mechanistic target of rapamycin kinase)
- Qki (QKI, KH domain containing RNA binding)
- Nkx2-2 (NK2 homeobox 2)
- Shh (sonic hedgehog signaling molecule)
- Aspa (aspartoacylase)
- Mir23a (microRNA 23a)
- Tmem98 (transmembrane protein 98)
- Dag1 (dystroglycan 1)
- Lingo1 (leucine rich repeat and Ig domain containing 1)
- Tenm4 (teneurin transmembrane protein 4)
- Id2 (inhibitor of DNA binding 2)
- Hes5 (hes family bHLH transcription factor 5)
